Structure: cochlear duct
Species: Mus musculus
Database: Alliance of Genome Resources curated wild-type expression
Identifier: EMAPA:17598
Parent terms: part of cochlea
Child terms with annotated genes: cochlear duct mesenchyme (25); cochlear duct epithelium (142); basilar membrane (14); spiral limbus (24); spiral ligament (28); spiral prominence (10); spiral sulcus (23); spiral vessel (2); stria vascularis (65); tectorial membrane (6); vestibular membrane (26)
Aspect: anatomical structure

Genes expressed here (199):
- 2610042L04Rik: (TS23, RNA in situ) PMID:21267068
- Adgra3: (TS27, RNA in situ) PMID:34395423; (TS23, knock-in reporter) PMID:34395423
- Akr1c6: (TS23, RNA in situ) PMID:21267068
- Aldh1a1: (TS26, RNA in situ) PMID:15161092
- Aldh1a2: (TS24, RNA in situ) PMID:11472854; (TS26, RNA in situ) PMID:15161092; 2 more
- Aldh1a3: (TS26, RNA in situ) PMID:15161092
- Angptl4: (TS23, RNA in situ) PMID:21267068
- Ano1: (TS26, RNA in situ) PMID:19059364
- Ano6: (TS26, RNA in situ) PMID:19059364
- Ano8: (TS26, RNA in situ) PMID:19059364
- Apod (apolipoprotein D): (TS23, RNA in situ) PMID:21267068
- Aqp2 (aquaporin 2): (TS23, immunohistochemistry) PMID:11081612
- Arnt: (TS27, RNA in situ) PMID:12502753
- Atoh1: (TS26, knock-in reporter) PMID:18212062; (TS24, RNA in situ) PMID:29107558; 8 more
- Axin2: (TS20, RNA in situ) PMID:34061174
- Barhl1: (TS26, immunohistochemistry) PMID:18212062; (TS26, RNA in situ) PMID:18212062
- Bmp4: (TS21, RNA in situ) PMID:31932950; (TS21, RNA in situ) PMID:25778822; 1 more
- Bmp7: (TS24, RNA in situ) PMID:20063299
- Bsnd: (TS26, RNA in situ) PMID:11687798
- Btd: (TS20, immunohistochemistry) PMID:16107307
- Bub1: (TS23, RNA in situ) PMID:21267068
- C1qtnf12: (TS23, RNA in situ) PMID:21267068
- Ca2: (TS23, RNA in situ) PMID:21267068
- Cachd1: (TS28, RNA in situ) PMID:34388681; (TS24, RNA in situ) PMID:34388681; 1 more
- Casp3: (TS20, immunohistochemistry) PMID:22159122; (TS21, immunohistochemistry) PMID:22159122
- Ccdc50: (TS22, immunohistochemistry) PMID:17503326
- Ccnd1: (TS24, immunohistochemistry) PMID:19854167; (TS28, immunohistochemistry) PMID:19854167; 1 more
- Cd44: (TS26, immunohistochemistry) PMID:34395423
- Cdh1: (TS26, immunohistochemistry) PMID:29107558
- Cdkn1b: (TS27, immunohistochemistry) PMID:28870992; (TS23, immunohistochemistry) PMID:22159122; 8 more
- Cdkn1c: (TS24, immunohistochemistry) PMID:11218061
- Ces1d: (TS23, RNA in situ) PMID:21267068
- Chrna1: (TS28, RT-PCR) PMID:27098031
- Clrn2: (TS28, RT-PCR) PMID:31448880
- Cnmd: (TS20, RNA in situ) PMID:10213081
- Col2a1: (TS24, immunohistochemistry) PMID:39655644
- Cwc27 (CWC27 spliceosome-associated protein): (TS24, immunohistochemistry) PMID:40774603; (TS21, immunohistochemistry) PMID:40774603; 4 more
- Dach1: (TS24, immunohistochemistry) PMID:11543628
- Dag1: (TS24, immunohistochemistry) PMID:15351499
- Dct: (TS24, RNA in situ) PMID:11472854; (TS24, RNA in situ) PMID:19540218; 4 more
- Diaph2: (TS26, immunohistochemistry) PMID:36689403; (TS22, immunohistochemistry) PMID:36689403; 2 more
- Dio3: (TS24, RNA in situ) PMID:19095741
- Efna1: (TS27, RT-PCR) PMID:12684176
- Efna2: (TS27, RT-PCR) PMID:12684176
- Efna3 (ephrin A3): (TS27, RT-PCR) PMID:12684176
- Efna5: (TS27, RT-PCR) PMID:12684176
- Efnb1: (TS27, RT-PCR) PMID:12684176
- Efnb2: (TS27, RT-PCR) PMID:12684176
- Efnb3: (TS27, RT-PCR) PMID:12684176
- Epha2: (TS27, RT-PCR) PMID:12684176
- Epha3: (TS27, RT-PCR) PMID:12684176
- Epha4 (Eph receptor A4): (TS27, RT-PCR) PMID:12684176
- Epha5: (TS27, RT-PCR) PMID:12684176
- Epha6: (TS27, RT-PCR) PMID:12684176
- Epha7: (TS23, RNA in situ) PMID:8541219; (TS25, RNA in situ) PMID:8541219; 2 more
- Epha8: (TS27, RT-PCR) PMID:12684176
- Ephb1: (TS27, RT-PCR) PMID:12684176
- Ephb2: (TS27, RT-PCR) PMID:12684176; (TS22, knock-in reporter) PMID:10839360
- Ephb3: (TS27, RT-PCR) PMID:12684176
- Ephb4: (TS27, RT-PCR) PMID:12684176
- Ephb6 (Eph receptor B6): (TS27, RT-PCR) PMID:12684176
- Erbb3: (TS21, RT-PCR) PMID:19748502; (TS21, RNA in situ) PMID:19748502; 1 more
- Etv4: (TS24, RNA in situ) PMID:29107558; (TS22, RNA in situ) PMID:29107558
- Etv5: (TS24, RNA in situ) PMID:29107558; (TS22, RNA in situ) PMID:29107558
- Fbxo32: (TS23, RNA in situ) PMID:21267068
- Fgf1: (TS27, RT-PCR) PMID:11335076
- Fgf16: (TS22, RNA in situ) PMID:18773497; (TS26, RNA in situ) PMID:18773497; 2 more
- Fgf2: (TS27, RT-PCR) PMID:11335076
- Fgf3: (TS27, RT-PCR) PMID:11335076
- Fgf7: (TS27, RT-PCR) PMID:11335076
- Fgf8: (TS27, RT-PCR) PMID:11335076
- Fgf9: (TS22, RNA in situ) PMID:29107558; (TS22, RNA in situ) PMID:10474167
- Fgfr1: (TS23, RNA in situ) PMID:20131355; (TS27, RT-PCR) PMID:11335076; 1 more
- Fgfr2: (TS26, RNA in situ) PMID:20131355; (TS21, RNA in situ) PMID:20131355; 6 more
- Fgfr3: (TS27, RT-PCR) PMID:11335076; (TS27, RNA in situ) PMID:20131355; 3 more
- Fgfr4: (TS27, RT-PCR) PMID:11335076
- Fktn: (TS24, immunohistochemistry) PMID:15351499
- Fst: (TS27, RNA in situ) PMID:32404924
- Fzd9: (TS27, RNA in situ) PMID:32404924; (TS21, RNA in situ) PMID:32404924; 1 more
- Gab1: (TS28, immunohistochemistry) PMID:29408807
- Gas1: (TS23, RNA in situ) PMID:29139542
- Gata2: (TS22, RNA in situ) PMID:15499560; (TS20, RNA in situ) PMID:15499560; 1 more
- Gata3: (TS21, immunohistochemistry) PMID:11793341; (TS22, RNA in situ) PMID:15499560; 2 more
- Gjb2 (gap junction protein, beta 2): (TS23, immunohistochemistry) PMID:10751667; (TS25, immunohistochemistry) PMID:10751667
- Gm10340: (TS23, RNA in situ) PMID:21267068
- Grhl3: (TS26, knock-in reporter) PMID:20643356
- Gsk3b: (TS24, RNA in situ) PMID:34547456
- Hes5: (TS23, RNA in situ) PMID:18291358
- Hey1: (TS22, RNA in situ) PMID:18291358; (TS26, RNA in situ) PMID:18291358; 5 more
- Hey2: (TS22, RNA in situ) PMID:18291358; (TS23, RNA in situ) PMID:18291358; 5 more
- Heyl: (TS22, RNA in situ) PMID:18291358
- Hmga2: (TS20, RNA in situ) PMID:9824208
- Hmx2 (H6 homeobox 2): (TS26, knock-in reporter) PMID:11748138
- Igf1: (TS21, RNA in situ) PMID:22159122; (TS24, RNA in situ) PMID:22159122; 1 more
- Igf1r: (TS27, RNA in situ) PMID:22159122; (TS21, RNA in situ) PMID:22159122; 1 more
- Igf2: (TS27, RNA in situ) PMID:22159122; (TS24, RNA in situ) PMID:22159122; 1 more
- Itga3: (TS28, immunohistochemistry) PMID:11891657; (TS27, immunohistochemistry) PMID:11891657
- Itga6: (TS26, immunohistochemistry) PMID:11891657; (TS27, immunohistochemistry) PMID:11891657
- Itgb4: (TS26, immunohistochemistry) PMID:11891657; (TS27, immunohistochemistry) PMID:11891657
- Jag1: (TS23, immunohistochemistry) PMID:22159122; (TS21, RNA in situ) PMID:18291358; 11 more
- Jag2: (TS26, RNA in situ) PMID:10080181
- Kcna10: (TS26, immunohistochemistry) PMID:22446089; (TS24, immunohistochemistry) PMID:22446089; 2 more
- Kcnq4: (TS28, RT-PCR) PMID:16207888
- Kctd12: (TS28, immunohistochemistry) PMID:15357420
- Kncn: (TS28, immunohistochemistry) PMID:15855039
- Lfng: (TS23, RNA in situ) PMID:29139542
- Lgr5: (TS20, RNA in situ) PMID:34061174
- Lhfpl5: (TS27, knock-in reporter) PMID:17876667; (TS28, knock-in reporter) PMID:17876667
- Lmo4: (TS23, RNA in situ) PMID:16597514
- Lmx1a: (TS23, RNA in situ) PMID:19540218
- Lum: (TS21, RNA in situ) PMID:15031101
- Maob: (TS26, immunohistochemistry) PMID:12900932; (TS25, RNA in situ) PMID:12900932
- Meg3: (TS20, RNA in situ) PMID:16342203; (TS24, RNA in situ) PMID:16342203
- Meis2: (TS20, immunohistochemistry) PMID:34124068; (TS23, immunohistochemistry) PMID:34124068
- Mettl13: (TS28, immunohistochemistry) PMID:29408807
- Mir182: (TS23, RNA in situ) PMID:19602392
- Mir183: (TS23, RNA in situ) PMID:19602392
- Mir96: (TS23, RNA in situ) PMID:19602392
- Mitf: (TS24, RNA in situ) PMID:9510032
- Mki67: (TS21, immunohistochemistry) PMID:22159122; (TS20, immunohistochemistry) PMID:15078071
- Mmp16: (TS23, RNA in situ) PMID:21267068
- Msi1: (TS26, immunohistochemistry) PMID:15076722; (TS24, immunohistochemistry) PMID:15076722
- Msrb3 (methionine sulfoxide reductase B3): (TS23, immunohistochemistry) PMID:24191262
- Muc16: (TS28, immunohistochemistry) PMID:18637025
- Mycn: (TS23, RNA in situ) PMID:8150745; (TS21, knock-in reporter) PMID:24397388
- Myo6: (TS27, immunohistochemistry) PMID:20131355; (TS22, immunohistochemistry) PMID:37237002; 1 more
- Myo7a: (TS27, immunohistochemistry) PMID:30133047; (TS27, immunohistochemistry) PMID:23684581; 2 more
- Ncoa1: (TS22, immunohistochemistry) PMID:40577120; (TS22, western) PMID:40577120; 1 more
- Ncor1: (TS27, western) PMID:40577120; (TS22, immunohistochemistry) PMID:40577120; 1 more
- Ngfr: (TS26, immunohistochemistry) PMID:19540218
- Notch1: (TS22, RNA in situ) PMID:10080181; (TS26, RNA in situ) PMID:10080181
- Nr2f1: (TS23, immunohistochemistry) PMID:15907456
- Nr2f2: (TS23, immunohistochemistry) PMID:15907456
- Nrcam (neuronal cell adhesion molecule): (TS22, RNA in situ) PMID:29536590
- Odf2: (TS24, immunohistochemistry) PMID:22446089; (TS28, immunohistochemistry) PMID:22446089; 2 more
- Olig1: (TS23, RNA in situ) PMID:25778822; (TS22, RNA in situ) PMID:25778822; 2 more
- Olig3: (TS20, RNA in situ) PMID:25778822; (TS27, RNA in situ) PMID:25778822; 4 more
- Otog: (TS25, immunohistochemistry) PMID:11506947; (TS24, immunohistochemistry) PMID:11506947; 1 more
- Otogl: (TS27, RNA in situ) PMID:23122586; (TS28, RNA in situ) PMID:23122586; 3 more
- Otx2: (TS26, immunohistochemistry) PMID:29107558; (TS24, RNA in situ) PMID:19540218
- Pax2: (TS20, RNA in situ) PMID:23606270; (TS21, immunohistochemistry) PMID:11793341; 3 more
- Pdgfc: (TS23, RNA in situ) PMID:21267068
- Plxdc2: (TS23, RNA in situ) PMID:21267068
- Pmch: (TS27, RNA in situ) PMID:32404924
- Porcn: (TS24, immunohistochemistry) PMID:34547456; (TS27, immunohistochemistry) PMID:34547456; 3 more
- Pou4f3: (TS26, immunohistochemistry) PMID:29107558; (TS25, immunohistochemistry) PMID:29107558; 2 more
- Prdm16: (TS24, immunohistochemistry) PMID:35451126
- Prox1: (TS23, immunohistochemistry) PMID:22159122; (TS26, immunohistochemistry) PMID:29107558; 1 more
- Prps1: (TS28, RNA in situ) PMID:20021999
- Prss23: (TS27, RNA in situ) PMID:32404924
- Prss8: (TS23, RNA in situ) PMID:21267068
- Pten: (TS25, RT-PCR) PMID:24252318; (TS25, western) PMID:24252318
- Ptpru (protein tyrosine phosphatase receptor type U): (TS26, RNA in situ) PMID:9510027
- Pxn (paxillin): (TS22, immunohistochemistry) PMID:22446089; (TS28, immunohistochemistry) PMID:22446089; 3 more
- Rara: (TS22, immunohistochemistry) PMID:40577120; (TS22, western) PMID:40577120; 1 more
- Rarg: (TS26, RNA in situ) PMID:12464434
- Rassf9: (TS23, RNA in situ) PMID:21267068
- Rbm24: (TS27, immunohistochemistry) PMID:30133047
- Rspo2: (TS25, RNA in situ) PMID:23192966
- S100a1: (TS23, RNA in situ) PMID:21267068
- Sec24b (SEC24 homolog B, COPII coat complex component): (TS22, RNA in situ) PMID:20215345
- Sfrp1: (TS28, RNA in situ) PMID:26859490; (TS27, RNA in situ) PMID:26859490
- Shc3: (TS23, RNA in situ) PMID:21267068
- Shh: (TS20, immunohistochemistry) PMID:12167401; (TS22, immunohistochemistry) PMID:12167401
- Six1: (TS27, RNA in situ) PMID:14695375
- Slc16a10: (TS28, RNA in situ) PMID:21878515
- Slc16a2: (TS28, immunohistochemistry) PMID:21878515; (TS28, RNA in situ) PMID:21878515; 1 more
- Slc26a4: (TS24, immunohistochemistry) PMID:31695761; (TS24, immunohistochemistry) PMID:39655644; 1 more
- Slc4a10: (TS28, immunohistochemistry) PMID:31001720
- Slc7a5: (TS27, immunohistochemistry) PMID:21878515; (TS26, RNA in situ) PMID:21878515; 1 more
- Slco1c1: (TS28, immunohistochemistry) PMID:21878515; (TS27, RNA in situ) PMID:21878515; 1 more
- Smad1: (TS22, immunohistochemistry) PMID:37237002; (TS21, immunohistochemistry) PMID:37237002; 1 more
- Smad5: (TS22, immunohistochemistry) PMID:37237002; (TS20, immunohistochemistry) PMID:37237002; 1 more
- Smad9 (SMAD family member 9): (TS21, immunohistochemistry) PMID:37237002; (TS20, immunohistochemistry) PMID:37237002; 1 more
- Sox10: (TS24, knock-in reporter) PMID:19748502; (TS24, knock-in reporter) PMID:23684581; 5 more
- Sox2 (SRY (sex determining region Y)-box 2): (TS20, RNA in situ) PMID:27633988; (TS20, RNA in situ) PMID:25778822; 38 more
- Sox9: (TS22, immunohistochemistry) PMID:19427409; (TS24, immunohistochemistry) PMID:19427409; 2 more
- Sptbn5: (TS22, immunohistochemistry) PMID:18796539
- Sstr1: (TS25, immunohistochemistry) PMID:22986312
- Sstr2 (somatostatin receptor 2): (TS25, immunohistochemistry) PMID:22986312
- Sulf1: (TS22, RNA in situ) PMID:25370455
- Sulf2: (TS22, RNA in situ) PMID:25370455
- Tbx2 (T-box 2): (TS20, immunohistochemistry) PMID:33795231; (TS27, RNA in situ) PMID:32404924; 1 more
- Tecta (tectorin alpha): (TS21, RNA in situ) PMID:10023815; (TS20, RNA in situ) PMID:10023815
- Tectb: (TS20, RNA in situ) PMID:10023815; (TS21, RNA in situ) PMID:10023815
- Tes: (TS22, RNA in situ) PMID:23996638
- Tgfbr1: (TS24, RNA in situ) PMID:32404924; (TS21, RNA in situ) PMID:32404924; 1 more
- Thrb: (TS26, RNA in situ) PMID:21878515; (TS28, RNA in situ) PMID:21878515; 1 more
- Tmem132a: (TS22, RNA in situ) PMID:35690356; (TS26, RNA in situ) PMID:35690356
- Tmem132c: (TS26, RNA in situ) PMID:35690356; (TS22, RNA in situ) PMID:35690356
- Tmod1: (TS24, RNA in situ) PMID:7851652
- Tnc: (TS23, RNA in situ) PMID:21267068
- Tubb3 (tubulin, beta 3 class III): (TS22, immunohistochemistry) PMID:29536590
- Vangl2: (TS22, RNA in situ) PMID:12724779
- Wls: (TS24, RNA in situ) PMID:34547456; (TS22, RNA in situ) PMID:34547456
- Wnt4: (TS21, RNA in situ) PMID:40558515; (TS24, RNA in situ) PMID:40558515; 4 more
- Wnt5a: (TS21, RNA in situ) PMID:27633988; (TS24, RNA in situ) PMID:34547456; 3 more
- Wnt7a: (TS21, RNA in situ) PMID:27633988; (TS23, RNA in situ) PMID:27633988; 6 more
- Wnt7b: (TS20, RNA in situ) PMID:27633988; (TS20, RNA in situ) PMID:34547456; 3 more

Further genes annotated to more specific terms (147):
Acvr2a, Acvr2b, Adamts9, Aimp1, Alcam, Alk, Amer1, Amer2, Amer3, Anks4b, Aqp1, Aqp3, Aqp7, Arhgap12, Arnt2, Atp1a1, Bax, Bcl2, Bcl2l1, Bmp6, Boc, Ca11, Ca12, Ca13, Ca14,
Ca3, Calb2, Ccer2, Ccn2, Cd164l2, Cdh2, Cdh23, Cdon, Chd7, Chd8, Cldn11, Cldn6, Cldn9, Cltc, Clu, Cpd, Cpz, Crabp1, Ctnnb1, Cycs, Cyp26a1, Dab2, Dio2, Dkk3, Dlg1,
Dll1, Dtna, Dusp6, Dusp7, Dusp9, Emx2, Enpp2, Esrp1, Esrrb, Eya1, Ezh2, Fat1, Fat3, Fn1, Frzb, Fut4, Gata3un, Gba1, Gjb1, Gjb3, Gjb5, Gjb6, Gng8, Gsc, Hes3,
Hmx3, Homer1, Homer2, Homer3, Inhba, Kcnj10, Kcnq1, Lgr6, Lhx3, Lmo3, Lrig2, Macrod2, Madd, Malat1, Minar2, Mir224, Mir376a, Mir376b, Mir6715, Mirc35hg, Mkks, Myo9a, Neo1, Nnat, Nog,
Npy, Nr3c1, Ntrk3, Ocln, Otoa, Otol1, Otos, Otx1, Panx1, Pcdh1, Pcdh15, Pecam1, Postn, Ptgds, Ptx3, Pvalb, Rarb, Rgma, Ror1, Rprm, Septin7, Shc4, Shroom2, Slc12a6, Slc2a1,
Slc4a7, Slitrk6, Sned1, Sobp, Sod1, Sstr3, Sstr4, Sstr5, Strc, Tbx1, Tbx18, Tbx3, Tdg, Tgfb2, Tgfbi, Tjp1, Tmprss3, Tnfrsf19, Trpc3, Tspyl2, Ush1c, Whrn
